BL2003 (RIF1)
Homo sapiens, Harmonizome dataset NURSA Protein Complexes

Set type: protein complex
Association: protein-protein complex associations by identification of protein in complex recovered using IP-MS
Measurement: protein complex by immuno-precipitation followed by mass spectrometry

Genes (97):
ACTB, ACTC1, ASF1A, ATP5F1A, BLM, BSN, C10orf90, CCDC88B, COA4, CTTN, DCD, DDB1, DDX17, DDX21, DDX39A, DDX5, DDX50, DDX52, DNAJA1, EEF1A1, EIF4A3, EXOSC6, EXOSC7, FHL3, GALK1,
GTF2IRD1, GTF3C5, H2BC10, HNRNPK, HNRNPM, HNRNPU, HSP90AB1, HSP90B1, HSPA1B, HSPA1L, HSPA5, HSPA6, HSPA8, HSPA9, HSPB1, HSPD1, KARS1, KHDRBS1, KHSRP, KPNA4, LMNA, LOC653155, MAGED2, MATR3, MTREX,
MYLK2, NDRG1, NPM1, NUCLEOLIN, NUMA1, PCBP1, PCBP2, PHGDH, PPP1CA, PPP1CB, PPP1CC, PRDX2, PTBP1, PUF60, RACGAP1, RFC2, RIF1, RMI1, RPA1, RPA2, RPL11, RPL7, RPL7A, RPLP0, RPS13,
RPS14, RPS18, RPS27A, RPS8, RUVBL1, RUVBL2, S100A7, SEPTIN9, SHMT1, SMARCA5, TOP2A, TOP2B, TOP3A, TPM2, TUBA1B, TUBA3E, TUBAL3, TUBB, TUBB4B, U2AF1, UTRN, VIM
